# GO0017127 cholesterol transporter activity

Organism: Mus musculus
Source: miEAA, miRWalk GO mature

microRNAs (13):
- mmu-miR-19b-3p
- mmu-miR-223-3p
- mmu-miR-425-5p
- mmu-miR-26a-5p
- mmu-let-7b-5p
- mmu-miR-24-3p
- mmu-miR-9-5p
- mmu-miR-17-5p
- mmu-miR-758-3p
- mmu-miR-33-5p
- mmu-miR-122-5p
- mmu-miR-301b-3p
- mmu-miR-340-5p
